Phenotype: Impaired collagen-induced platelet aggregation
Species: Homo sapiens
Database: Human Phenotype Ontology gene annotations
Description: Abnormal response to collagen or collagen-mimetics as manifested by reduced or lacking aggregation of platelets upon addition collagen or collagen-mimetics.
Identifier: HP:0008320
Parent terms: is a Impaired platelet aggregation

Genes with this phenotype in their diseases (16):
- BLOC1S5 (biogenesis of lysosomal organelles complex 1 subunit 5): Hermansky-Pudlak syndrome 11 (OMIM:619172, 2/2)
- CALR (calreticulin): thrombocythemia 1 (OMIM:187950, 3/3)
- CISD2 (CDGSH iron sulfur domain 2): Wolfram syndrome 2 (OMIM:604928)
- EPHB2 (EPH receptor B2): bleeding disorder, platelet-type, 22 (OMIM:618462, 2/2)
- GFI1B (growth factor independent 1B transcriptional repressor): platelet-type bleeding disorder 17 (OMIM:187900, 3/3)
- GP6 (glycoprotein VI platelet): platelet-type bleeding disorder 11 (OMIM:614201, 1/1)
- HPS6 (HPS6 biogenesis of lysosomal organelles complex 2 subunit 3): Hermansky-Pudlak syndrome 6 (OMIM:614075, 1/1)
- IKZF5 (IKAROS family zinc finger 5): thrombocytopenia 7 (OMIM:619130, 2/5)
- ITGA2B (integrin subunit alpha 2b): Glanzmann thrombasthenia 1 (OMIM:273800, 1/1)
- ITGB3 (integrin subunit beta 3): bleeding disorder, platelet-type, 24 (OMIM:619271, 5/5); Glanzmann thrombasthenia 2 (OMIM:619267, 40/40)
- LCP2 (lymphocyte cytosolic protein 2): immunodeficiency 81 (OMIM:619374, 1/1)
- NBEAL2 (neurobeachin like 2): gray platelet syndrome (OMIM:139090)
- RUNX1 (RUNX family transcription factor 1): hereditary thrombocytopenia and hematological cancer predisposition syndrome associated with RUNX1 (OMIM:601399, 1/1)
- SH2B3 (SH2B adaptor protein 3): thrombocythemia 1 (OMIM:187950, 3/3)
- THPO (thrombopoietin): thrombocythemia 1 (OMIM:187950, 3/3)
- TPM4 (tropomyosin 4): bleeding disorder, platelet-type, 25 (OMIM:620486, 3/3)
